Organism: Rattus norvegicus
Source: miEAA, miRBase Cluster precursor

microRNAs (2):
rno-mir-328a, rno-mir-6318

microRNA set: chr19 37262625 37263282
